Organism: Sus scrofa
Source: Gene Ontology annotations
Aspect: molecular function
Evidence codes: IBA biological aspect of ancestor; IEA electronic annotation

Genes annotated directly (1):
- ACLY: enables, IEA; IBA

GO term: ATP citrate synthase activity
Catalysis of the reaction: acetyl-CoA + ADP + H+ + oxaloacetate + phosphate = ATP + citrate + CoA.
Identifier: GO:0003878
Synonyms: ATP-citrate (pro-S)-lyase activity
Parent terms: is a acyltransferase activity, acyl groups converted into alkyl on transfer
